Organism: Canis lupus familiaris
Source: Gene Ontology annotations
Aspect: biological process
Evidence codes: ISS sequence or structural similarity

Genes annotated directly (1):
- RAPGEF2 (Rap guanine nucleotide exchange factor 2): involved in, ISS

GO term: positive regulation of cAMP-dependent protein kinase activity
Any process that activates or increases the frequency, rate or extent of cAMP-dependent protein kinase activity.
Identifier: GO:2000481
Synonyms: positive regulation of 3',5' cAMP-dependent protein kinase activity; positive regulation of 3',5'-cAMP-dependent protein kinase activity; positive regulation of adenosine 3',5'-cyclophosphate-dependent protein kinase activity; positive regulation of ATP:protein phosphotransferase (cAMP-dependent) activity; positive regulation of cAMP-dependent protein kinase, intrinsic catalyst activity; positive regulation of cyclic AMP-dependent protein kinase activity
Parent terms: is a positive regulation of protein serine/threonine kinase activity; is a regulation of cAMP-dependent protein kinase activity
